Pathway: iron uptake pathway
Species: Rattus norvegicus
Database: Rat Genome Database Pathway Ontology annotations
Description: Several systems are involved in the uptake of iron. They require the action of ferric reductases as the form of iron crossing the membrane is the ferrous Fe(II).
Identifier: PW:0002631
Parent terms: is a iron transport pathway
Evidence codes: ISO sequence orthology

Genes annotated directly (10):
- Cybrd1 (cytochrome b reductase 1): ISO PMID:25661197
- Prnp (prion protein): ISO PMID:26725301
- Slc11a2 (solute carrier family 11 member 2): ISO PMID:25661197
- Slc25a28 (solute carrier family 25 member 28): ISO PMID:25661197
- Slc25a37 (solute carrier family 25 member 37): ISO PMID:25661197
- Slc39a14 (solute carrier family 39 member 14): ISO PMID:25661197; ISO PMID:26725301
- Slc39a8 (solute carrier family 39 member 8): ISO PMID:25661197; ISO PMID:26725301
- Steap3 (STEAP3 metalloreductase): ISO PMID:25661197
- Tf (transferrin): ISO PMID:25661197
- Tfrc (transferrin receptor): ISO PMID:25661197
